# absent sclera

Organism: Mus musculus
Source: Mouse Genome Informatics, Mammalian Phenotype annotations of single-gene genotypes

absence of the fibrous, outer envelope of the eyeball, covering it entirely excepting the segment covered anteriorly by the cornea

Genes whose perturbation gives this phenotype (1):
- Rxra (retinoid X receptor alpha): Rxra<tm1.1Pcn>/Rxra<tm1.1Pcn> PMID:19255444

Identifier: MP:0010710
Synonyms: absent sclerotic coat; absent tunica sclerotica; agenesis of the sclera; sclera agenesis
Parent terms: is a abnormal sclera morphology
